FOXP3 (forkhead box P3)
Homo sapiens, ChEA3 tissue library, muscle

Content: genes co-expressed with the factor in samples of this tissue

Co-expressed genes (300):
PRPF19, SLC16A13, SIGMAR1, MEN1, GDI1, SMPD4, ARHGDIA, RNF40, SLC25A22, ARF1, ANKS6, U2AF2, TTLL12, HNRNPUL1, NDOR1, SENP3, CSK, PRKCSH, SF3B2, GNB2, CARMIL2, EDC3, PPP4C, TP53, YARS1,
RPS2, PTBP1, CSNK1E, HIRA, DPM2, GANAB, ATF6B, PUSL1, PHGDH, KLF16, ADISSP, SRM, KHSRP, GPRIN1, SMARCB1, NT5C3B, PRELID1, ZNF503, HDAC1, TRIM11, TLCD1, RAVER1, SCAMP4, RPL18, PEF1,
RANGAP1, APH1A, POLR2A, RRP1B, HNRNPAB, PRR14, SMARCD1, B3GAT3, MSTO1, SHKBP1, HAUS7, RUSC1, CCDC116, HMGN2, NCLN, YDJC, FOXRED2, MIEF1, SLC25A10, ANP32B, TATDN2, SLC25A35, RCC2, RAB35, HMG20B,
GNB1, SLC25A1, PCNX3, SH3GL1, PRRC2A, SHISA5, RNPEP, TMEM214, SLC35H1, IRAK1, KDELR1, ZC3H7B, SZRD1, WIZ, RPL7A, PKMYT1, PITPNA, GEMIN4, PRMT6, KHDRBS1, TUBB, TUBG1, APEX2, JPT2, ENTR1,
SNRPB, DXO, IP6K1, REEP4, MESP2, EIF2AK1, MTA2, ZDHHC18, AP1B1, RPUSD1, POLDIP3, AK8, CBS, PRAF2, NADK, SRSF2, SLC7A1, PSME3, ASF1B, SLC1A5, FKBP1A, PYCR3, SCAMP2, FBRS, RNF26,
STRN4, CAD, NACC1, ATP13A1, IMPDH1, CNOT3, RPSA, NCDN, PGLS, TNPO2, SF3A1, USB1, LMF2, RECQL4, TRAPPC1, GRINA, ASNS, TEDC2, ASB6, ZDHHC12, FBXW9, PNMA6A, FANCA, FOXC1, PCGF2,
MYBL2, DLX4, PAXX, GFI1, NSMF, HCN3, EEF2, SRSF9, MARVELD1, FOXM1, CANT1, POLA2, TPD52L2, GMPPA, EIF5A, ZNF580, SF3B4, ACD, CSTF2, ZWINT, ITPA, GRK6, HMGN1, SLC38A12, ZDHHC8,
SAE1, UBE2I, ACOT7, TUBA1B, TMEM184B, TIMELESS, AP3D1, YWHAB, ARF3, PLK1, CCDC137, MTHFD1L, DDOST, AC018755.16, ASIC1, MAGED1, TRAPPC14, FAM50A, TMED9, ELF4, CSNK1D, NT5DC2, TAF15, EIF3D, RPL8,
KCTD5, DGCR2, C1orf159, DVL2, NAGA, SMKR1, HNRNPD, MSTO2P, RAB5C, MLF2, PPP1R8, HM13, DYNC2I2, LIG1, RELL2, XRCC6, RUSF1, UBA1, CDC45, SCARF2, CDC7, RUMY1, ZYX, FN3KRP, RGS19,
XPO6, FNDC8, FBL, FBXL6, GATAD2A, CHMP1A, MFSD12, NLE1, SLC52A2, EWSR1, MOGS, KLHL17, TPGS2, TRAF7, ARHGAP39, OTUD5, TRPV4, TOR2A, ZBTB9, RPL4, UPF1, CAMK2N2, CFAP119, SAMD4B, TRMT61A,
RUMY4, GSS, COLGALT1, POC1A, GAR1, SSRP1, ATXN2L, DAP, PRR22, AP2A1, NLGN2, CHTF8, TMEM115, SYDE1, DAZAP1, RCE1, SDSL, SUPT5H, PES1, PFN1, APRT, AKT1, C11orf24, SLC35C1, LAS1L,
PGRMC1, SMPD2, TMEM198, NUS1, UBE2Q1, DHX33, TACC3, RIC8A, ZNF598, CAPNS1, CALM3, RAC3, NKX2-8, ESPL1, MAPK8IP2, TCOF1, CTC-281F24.5, ACIN1, MLLT1, TLCD3A, FANCG, CCDC74B, FBXL9P, SESN2, SPATA2L
